Organism: Macaca mulatta
Source: Gene Ontology annotations
Aspect: biological process
Evidence codes: IEA electronic annotation

Genes annotated directly (1):
- LAMB1 (laminin subunit beta 1): involved in, IEA

GO term: neuronal-glial interaction involved in cerebral cortex radial glia guided migration
The changes in adhesion between neuronal cells and glial cells as a component of the process of cerebral cortex glial-mediated radial cell migration.
Identifier: GO:0021812
Synonyms: neuronal-glial interaction involved in cerebral cortex glial-mediated radial migration
Parent terms: is a cell-cell adhesion; part of cerebral cortex radial glia-guided migration
